# SM(d18:0/20:0)

Organism: Homo sapiens
Source: Harmonizome dataset HMDB Metabolites of Enzymes
Set type: metabolite
Association: protein-metabolite associations by manual literature curation
Measurement: association by literature curation

Genes (48):
PIGQ, PIGB, SMPD3, GM2A, NPC2, PIGT, GPAA1, GBA2, PIGG, PIGZ, SMPD4, CD1A, CD1D, PIGK, PIGM, PIGX, PIGN, PIGP, PIGA, GBGT1, B3GALT5, B3GNT5, GLTPD2, PIGC, PIGO,
CD1C, PIGV, CD1B, PSAP, PIGF, PLCD3, SMPD2, GLTP, PIGU, PIGY, B3GAT1, SMPD1, PLEKHA8, PIGH, ENPP7, PLEKHA8P1, PIGS, CD1E, PIGL, PIGW, SAMD8, LBP, CPTP

Link: http://www.hmdb.ca/metabolites/HMDB12090
